microRNA: hsa-miR-125a-5p
Species: Homo sapiens
Database: ENCORI (starBase), predicted sites supported by Argonaute CLIP-seq

Targets (1477):
CD44, H4C3, HIC2, TARBP2, CEP97, PRKAA2, ETS1, G3BP1, PPT1, NDUFA5, TENT5A, UBE2D3, HMGCR, MFN1, CDH5, HYOU1, H1-10, KDELR1, MAP2K7, MID1, PUM2, IER3IP1, CHD9, ZSWIM3, HDLBP,
RBM20, GAS1, CLOCK, HMGB3, ANKRD52, CALM1, TMED9, LETM1, LGALSL, LAPTM4A, PHAF1, SOX7, PFAS, RAP2A, HOXD1, PCDHGB1, RAB11FIP5, IGHMBP2, LDB1, NKAPD1, ARHGEF39, GNG2, CAPRIN1, CSNK1E, MINK1,
KCNK1, GRHL1, BSDC1, ZNF304, SLC45A3, SNX5, AC011462.1, ZNF592, MPZL1, PAFAH1B1, OTUB2, CAPN7, MRPL9, SCARB1, NIPA1, OSBPL5, ASPHD1, MYZAP, VPS37C, CENPF, MGAT1, VPS4A, PXN, STK25, PAQR4,
RPTOR, LAMA4, CDC42SE1, ITGA3, SYPL1, NBR1, ADCY6, PIP4K2B, C11orf68, NAA25, BMF, PDIA3, MED29, SETD7, YTHDF1, ACHE, TPR, MGA, COL1A2, PARP14, SERP1, HS6ST2, SFXN2, CAPN1, ATL2,
NMT1, TADA2B, LRPAP1, EFHD2, SIK1, GRIPAP1, NCKAP5L, TTC14, VPS37B, BAP1, BCL9L, MPRIP, TMEM181, TMEM167A, NAT9, RORA, H4C8, LCOR, PRSS35, ZBED4, DUSP28, PNKD, PABPC3, IP6K1, ITGB3,
POU2F2, STAT3, CRY2, SRF, BRD10, SNX1, SLC22A17, RELL1, AMBRA1, ATP6V0B, SGPL1, LIN7C, NHSL3, SCML1, REST, ERCC6, SLC37A3, FAM234B, NOTCH1, KDM7A, CCDC71L, AEN, SLC38A9, OAS3, BAZ1A,
MCL1, CD59, SFXN5, ELOVL6, ECE1, KHNYN, IBA57, LARP1, ANKRD50, PLD6, NWD2, SLC36A1, SPNS1, LAMP2, AC004832.3, LIMK1, SOD2, TIPARP, IL6R, UGGT1, SMAD6, MTMR9, TOR2A, NT5E, DVL2,
TP53I13, ITGA1, AGPAT4, KMT5A, MAPKAPK2, TBC1D24, PEAR1, TIMCC, BCAT1, CIAO1, SLC5A3, KBTBD2, PCDHGA1, DICER1, HDGF, KLC2, HECTD3, SLC48A1, RUFY3, TXNRD2, DVL3, PIP4K2A, FOXK1, STRIP1, SHTN1,
CDC42BPA, LEPROT, MXRA7, CASKIN2, EEIG1, TBC1D5, HIPK2, MXD4, PPM1D, RAD54L2, RGS7BP, GLS, MTR, ERP29, UBE2W, NECTIN2, ZNF248, ACVR1B, QKI, ZNF70, UNKL, CDV3, IMPA2, PCTP, IGFBP5,
LPCAT1, TSPYL2, PRELID2, TGFBR3, BLOC1S5-TXNDC5, ACTR2, TECPR1, KIRREL1, ZCCHC8, CNPY3, CNTNAP1, PRICKLE1, EFHD1, QSOX2, MNT, TICRR, MAP7D1, RALGPS2, POLR1G, PSMD13, CTAG2, WASHC4, YWHAB, DUSP3, TUB,
BTN3A2, C5orf24, TMEM101, RBM7, VEZF1, LRRC8A, TINAGL1, NEO1, NUP62, ESYT1, KRT80, PLCB3, UBE2R2, AREL1, KPNB1, CRCP, SIT1, ERLIN1, PLBD2, BAG1, TAB3, MTUS1, EEF1G, LEMD2, INO80D,
NDST1, EMP1, RGS3, ABL2, PEDS1-UBE2V1, COPZ1, RAF1, MAP6, TMOD3, H2AC11, CD74, STOX2, AC004223.3, GID4, LDLRAP1, DDHD1, PTPN18, MEX3A, ARID3B, MYO9A, VEGFA, OPCML, SPATA33, EFR3A, MECP2,
TMEM87B, PCDHGA10, SMURF1, HOOK1, PHF8, KMT5C, CREB3L2, H1-0, NOP16, PTPRJ, NDRG3, MAP1B, SLMAP, SESN2, PLEKHN1, PGGHG, PAK4, DUS1L, ELL, CLDN12, UCK1, OSBP, ZNRF2, WAPL, DPYSL3,
THEMIS2, UBE3C, UBIAD1, NAA40, CORO1C, CBLN2, LZTR1, TSPAN4, EXOC2, KCNS3, SLC30A10, PLEKHA1, DAG1, IRAK1, SNX33, CAPZA2, TRIM25, FLRT2, POLR1B, BLTP3A, TMEM170A, B4GALT6, MGAT5, HYCC2, DST,
NSG2, PCDHGB6, MAPK7, ARHGAP12, POM121, PCDHGA3, ULBP1, RAB35, LASP1, NEMP1, NUP43, GOLGA8B, CAPN15, JMJD1C, KMT2D, ZNF395, DCTN2, PDHA1, FOXO3, SUSD6, CNNM1, SNX27, LRRC58, ATOSB, H4C5,
CAMTA2, TMEM177, FAM3C, GPRC5B, SYVN1, PPM1L, TNFRSF10B, CDK6, TPM4, SNX18, UBE2V1, ZC3H12C, TNFAIP1, AMER2, ATP6V1B2, LIFR, DSTN, CDH11, FAM107B, ZNF324, ABLIM1, UTP25, GALNT2, LRRC14, ASPH,
CISH, EXOC7, ERBB3, VPS50, LMLN, ATRAID, LNPEP, SLC17A5, STC2, APC, TTPAL, TOMM70, RFC5, RTCB, PML, GEMIN2, FOXJ2, IPO8, RASSF3, ACADSB, ASAP1, SIK3, PISD, CYP26B1, APCDD1L,
SLC2A4, MTSS2, NXF1, MIDEAS, RHOT2, ARID4B, CYB5R3, GOLGA8A, BIN3, PCDHGB5, CCT2, RACGAP1, RIMOC1, SVIP, NUFIP2, GTPBP2, UBQLN1, FLCN, PCDHGB7, RETREG3, SLC6A17, SCAMP1, ZNF460, ZNF385A, BCLAF1,
HOXA10, BAK1, CASTOR2, VTCN1, RAB40C, ENPP1, PCDHGC3, RTL10, MAP3K3, DCTN1, NUDC, ALDH1A3, GJC1, RPL23A, SIRT5, NFS1, EIF1AD, MASP1, ACTMAP, SREBF2, AFAP1, CALM2, FGFR1, FANCE, USP54,
OGFOD2, FNDC3B, AK2, ENDOD1, H4C16, SLC29A3, ZSWIM6, PTPRG, AGTRAP, SLC35A4, RIMS3, CACNB2, BRCA1, DENND6A, ZBTB34, PTAR1, CAMSAP3, AL358472.7, COL12A1, FBXO28, EHD2, REL, TNFAIP3, BRWD1, DPP8,
E2F3, SH3BP5L, SMARCD2, PKP4, TTL, CANT1, FAM107A, LRP1, ZMIZ2, MTAP, TRPS1, ADD1, PSME4, SQSTM1, RHBDL1, ANTXR1, TARS2, SET, TLK2, BTG2, NCAM2, CEMIP2, MYL6, NTRK2, ZDBF2,
MLX, ESRP1, ZFYVE1, GRK2, CREBRF, NHLRC3, CAMK2D, PARD6B, CDCA4, ZMYM3, STAT5B, MCFD2, SLC16A6, PTGFRN, ELOVL1, SLC6A14, ARCN1, SSR2, GUCD1, SPTBN1, KMT2A, SLC19A1, NAA15, PSAP, KIF1B,
ARPIN, APBB2, ANK2, ZNF24, SORT1, ARID3A, GLCE, HIPK3, ATG4D, FBXO33, PRMT2IP, SEC22A, VPS4B, TSC22D3, SIAE, WDTC1, SELENOS, CYTH3, AP2B1, MIMS2, EIF2S3, SARM1, PCDHGA12, DHX33, EHD1,
COPS7B, TMED7-TICAM2, ZNF618, XKR7, ACTG1, CLSTN1, IREB2, CYB561D1, IQSEC1, FLNC, ADAM19, SLC67A2, ATP13A3, ZDHHC7, GNB1, CRB2, PAK2, CDR2L, OTUD7B, IRF5, EDEM1, KLF16, LIF, RSRP1, TAPT1,
HS6ST1, MICU1, CEP68, ZFTRAF1, CDC42, PTPN1, ZBTB5, NDRG2, SLC30A3, SPARC, HDAC1, TRAK1, CREBZF, AC007192.1, CHST3, MPDU1, METTL21A, LIPA, CACNB1, TNFRSF12A, KPNA6, TMEM14C, CDCA5, PDE4A, ISLR,
ERBIN, TAF8, AKAP11, WDR18, PANK2, SWSAP1, SLC44A2, LMNB2, MOBP, SIRAL2, SLC75A1, NAP1L4, PRTG, RNF169, SHROOM4, ANKS1A, ATPAF1, EIF5AL1, EDC3, KIF16B, TP53INP2, MED15, YWHAG, WDR1, ZNF254,
ADAM9, UNC45B, UBTD1, MICALL1, SLC7A6, FJX1, FURIN, ATP10D, EP300, HSPB7, PHC2, ALPK3, TDG, SNAP29, GCLM, TMEM250, MANBA, FAAP100, PHACTR3, MAP3K11, GEMIN8, SMAD2, LACC1, SLC35B4, CGN,
ZNF281, ERO1B, DYRK2, UBE2L3, IL6ST, WDFY2, TAF5L, BMPR2, FAM222B, RSPRY1, BACH1, PPP6R2, NDUFA2, DUSP6, TM9SF4, NUP210, DESI2, ANPEP, SNTB2, FUT4, PCDHGA9, NADK, RIT1, UBE2F-SCLY, USP7,
KIF1A, KBTBD11, CREB1, INIP, P2RY11, ZBTB38, MTF1, TMEM80, GATAD2A, HEMK1, NUP50, PPP5C, YOD1, GOLGA1, JRK, TJAP1, MAP3K2, RETSAT, NIN, RMND5A, KDM5A, MRPL30, GLYR1, CTTN, SCD,
TMCC2, PPTC7, PCDHGA8, MSL1, CYTH1, PDE7A, COMMD4, IST1, GGA1, DPYSL2, CCND2, ZNF37A, TBC1D16, DPM2, HADHB, REXO4, SMG1, SEPTIN11, SAE1, CYTH2, BNIP2, ZNF362, BRPF3, FEM1A, MEN1,
WARS1, LCLAT1, PRKAR2A, AFG2A, CCNF, PCDHGA11, B4GALT2, ABLIM3, LRPPRC, TMEM168, ARFGEF3, TGOLN2, NCAPD3, EPAS1, SELENON, SRSF6, RAB1B, ZSWIM4, ATP6V0E2, GSK3B, ARHGAP20, NIP7, TTBK2, FBXO42, ABHD3,
OSTM1, RETREG2, PDAP1, PLCXD1, BLZF1, CCDC134, BBS1, SCAF11, PCDHGB3, CHD8, RREB1, STK4, RNMT, C6orf89, SLC6A6, AMMECR1L, MTMR3, ITGA8, ZNF74, MED14, ATIC, P4HTM, IGF2, MON1B, MRPL12,
ZNF764, RTN4, C18orf54, PTPN14, SLC30A7, QPRT, PCDHGB2, ATP6V1G1, XRCC3, SLC38A1, GTF3C3, RFFL, TAGLN2, PTGES2, COA7, TRAF6, SRRM2, STARD7, DBNL, SPRTN, RPRD1A, CYB5D1, DNMT1, JOSD1, SLC27A4,
EPS8, DNAJA4, CDC37L1, PPP2R1A, OTUB1, ZNF655, PRRG1, MYO18A, GALNT7, WDR41, SUFU, RBM38, STK35, PCDHGA6, PCDHGC4, SLC26A6, IL1A, LCORL, PGP, TNRC6B, JARID2, SLC35E1, ARL6IP4, MGAT4A, CCNJL,
CPSF6, DIPK1B, TNPO2, ZKSCAN8, B4GALT1, NRBF2, ASL, RASAL2, PTBP3, IPMK, NECTIN1, PTBP1, DDX42, DGCR2, LYRM2, TAF1C, BAZ2A, RGMB, PLAGL2, ZNF687, SEL1L, PPM1A, MYLK, BAALC, UBR7,
OPALIN, PPP1R37, SLC7A2, MFHAS1, GINS3, IFNLR1, EIF5, ALG12, CRTAP, PINX1, RAB8B, PPIE, CCDC124, MMP15, DDIT4, APPL1, DLG2, HDDC3, DIS3L, ZBTB7B, DKK3, M6PR, GABARAPL1, PWWP3A, SNX25,
OGA, AGGF1, PSMD7, CHORDC1, RAB7A, PLEKHG5, AR, NAB2, DRAM2, UGP2, BSG, TSEN54, SZRD1, RAP2B, IER2, SNRPD3, ATXN1L, SP3, PCDHGA7, AC132217.2, MAP3K1, CBFB, BRD4, SLFN5, ACER2,
B4GALT5, BRI3BP, ARPC5, CPEB3, AHNAK, HAX1, DAZAP1, S100A13, TRAPPC14, PODXL, FZD5, HSPG2, RIPOR2, TMEM248, PAN2, TSPAN14, TNRC6A, ZNF343, SUN1, BCL2L12, NSD2, DYNLT3, ZC3H7B, EPDR1, RAB6B,
TXNDC5, PTPRB, STC1, PCDHGB4, SLC35G1, POU2F1, NKIRAS2, ADCY9, ZNF652, XPO1, NIBAN2, ZNF507, SRPK1, SCARB2, CD34, NAGA, RPL28, OGFR, ATP5MC3, MAFG, TMED1, PSMC4, SLC23A2, GRB10, PSD3,
PHF19, SEC16A, CDK19, KPNA4, NTRK3, ANAPC16, RIF1, IL24, HOMEZ, SLC25A44, DIRAS1, MTMR6, PDK3, CNOT6L, PIM2, PPP4R3A, NR5A2, SSR3, TET2, PPCS, APH1B, BPNT2, MEGF9, SLC6A15, PELI2,
LUC7L2, ITGA2, NCK2, TLCD5, PRMT2, WIZ, KCNC2, KLHL24, CHAMP1, THOC5, THBS1, CSK, DCP2, DCTN5, MAN1B1, SLC9A1, POLR2D, TMEM123, ZBTB6, AP002990.1, CDK17, AKIRIN1, HNRNPU, KIAA0319L, RNF44,
SUZ12, PCDHGA2, MKNK2, PRRC1, CDC42BPG, SELENOI, ANGEL1, PAPOLA, GRSF1, MAU2, ZNF707, RAB25, MAML1, CSNK2A1, NR1D2, ECHDC1, BLTP2, SRSF3, SLC7A1, SORD, ZC3H4, SART3, P2RX4, COQ9, SDC1,
ABHD4, IQSEC2, LPP, SAMD10, ARHGAP26, AKAP6, DDX11, SETD6, STX6, DCUN1D3, EDC4, PBLD, CENPB, CNOT2, TENT5C, RARG, YIPF6, RAP1A, MED22, LAS1L, TATDN2, SLC17A7, RNF128, GPR157, DDX5,
CMTM6, ARL10, SIPA1L3, OSBPL9, BAG4, TMBIM6, SLC39A9, OTUD4, PTCH1, GCOM1, RAB3D, TSPAN12, BTRC, NET1, KDM2A, SLC2A10, AGO2, ATM, NDUFB6, SEMA4D, DAZAP2, TRIM71, ADARB1, NAPB, PCNT,
RPL22, USP12, HTATSF1, FZD4, GGA2, ZNF512B, STK38, GUF1, USP31, COX11, UVRAG, CDS2, CD81, DPP9, TMEM50A, TCOF1, ZNF543, MYO1E, FAM53B, TFPI, LSM4, RUSC2, SLC16A7, MBD6, LANCL1,
KMT2C, E2F2, CFLAR, DNAJB5, RABL6, HMOX1, KATNAL1, CDC42EP2, GPR160, WAC, TTC1, RYK, SLC38A12, BLOC1S3, GRB2, TBC1D20, OMA1, NUP155, CDH13, TFRC, NOL4L, SYN2, ARHGEF2, MAPRE2, ZSCAN29,
ATXN1, RNF220, COX7A2L, ZKSCAN5, RC3H2, GET4, ZNF664, ATP1A2, IP6K2, CERS6, CYB561, NECAB3, FNBP1, IRF1, PPP2CA, LIN28B, ABCC5, ADAR, FBXW11, BCL2L13, CHAC1, PLXNA1, NR6A1, H4C13, WDR26,
H4C1, PREX1, MTCL2, AMDHD2, GGA3, PIK3R2, SGPP1, FAM78A, RBAK, TXLNA, TMF1, KRR1, BLCAP, FBXL16, EML2, IGF1R, FMR1, TGM2, SSX2IP, KCTD15, TET3, SCAMP4, SEMA4C, ZNF264, ANXA7,
METAP2, SPSB1, EPHB4, SERTAD3, TXNRD1, GPBP1L1, PCDHGA4, CDC14B, FMC1-LUC7L2, IRF4, PRDM1, SS18, BCKDHA, GNPDA1, ZNRF3, EPHA7, CPLANE2, KCNIP4, ZBED10P, CPD, SUN2, FGFR3, ICAM1, ARFGEF2, BET1,
GSC, RPIA, DENND4C, CTDSP1, ATP5MC2, TMEM259, MEF2D, BRPF1, UBE2K, RAPGEF5, PDPK1, LTBP3, MYO9B, SUV39H1, UBN1, PTPN11, NDUFS3, PLEKHA3, GFAP, TP53BP1, THEM6, SLC1A5, CCDC47, ZNF518A, TMEM237,
TMEM184A, RTN2, ATG16L1, SBK1, CELSR2, NUDCD3, SIM1, HIF1AN, HAUS6, PBX1, PPP1R12B, SBNO1, FRMD5, CDC23, LRRC8B, LIG4, TNFRSF1B, RFLNB, ISCU, TMED2, HTATIP2, SMG5, KLHL21, EPHA4, TICAM2,
DDX54, ARK2N, C1orf198, H4C4, AP000944.5, ALPL, SATB2, LIMD2, PHLDB2, BTN3A1, LUZP1, ZNF714, ANKRD33B, SHC1, ENO2, FOXD2, RHOA, B3GALT6, FAIM2, SLC1A2, SLC4A7, RNF157, SIX5, HOMER1, PARM1,
MMS22L, PPP6R3, SLC26A1, TRABD, PLPPR2, LONRF2, STARD13, IFT46, COL4A1, HPRT1, GK5, ARF3, IFRD2, GNB4, FADS2, TMEM135, FOXQ1, UBL4A, SLC2A14, NBEAL2, PANX1, RHOC, OAZ2, CUX1, POGLUT3,
SNRPB, ABHD2, B4GAT1, ACLY, KIAA1191, SP1, NECTIN4, MSI1, ADD2, IER5, FRAT2, TWF2, PPIF, KDELR2, CDIPT, ZNF624, XPNPEP3, BTBD7, FBXO45, CHD7, AKT1S1, TMEM126B, CNRIP1, HK2, FLOT2,
DUSP7, CD82, BHLHE40, MITF, HMGA2, SLC39A1, TMEM120A, DGAT1, OTULIN, ERGIC1, SEPTIN8, AKAP13, UNC13A, KHDRBS1, PTPA, SLC29A4, PGRMC2, FANCC, SYNPO, SCML2, ARMC6, TPPP, MTFP1, DPH2, CTDSP2,
WASF2, SIRT6, CHMP7, TMPPE, PPP2R5C, EPHA2, FOXRED2, PCSK7, APAF1, EXOSC6, STRN, GPR107, SH3BP4, DDIAS, E2F7, CLDN7, SGCB, FOXF2, PHYHD1, PDPR, TRIAP1, ZMYM2, CSDE1, GJA1, GSE1,
ETV3, CHCHD7, NDFIP2, SPIRE1, CDC42EP4, SIDT1, POLR2C, EZH1, PCDHGA5, PCBD2, SCLY, EIF4EBP1, RAPGEFL1, SLC68A1, ZFHX3, EPOR, TWSG1, PI4K2B, PMM2, ZBTB7A, ZNF827, LFNG, CACNA1E, ZBTB4, TMEM43,
SPOPL, TRAM2, CACNA2D1, MLF2, GNA11, ST8SIA3, SNX4, TRIM22, RC3H1, MAVS, AP002748.5, GPC1, HOXA9, DAAM1, ZNF12, ABHD6, RAB22A, ANKLE2, GYG2, FBXL20, MYRF, TRIB1, AIFM1, PTPRF, MCAM,
MARCHF7, B3GLCT, GOPC, ADAMTS5, AL109827.1, TMEM63A, JADE3, PTPN4, BBC3, MAZ, CARM1, POU3F2, R3HDM4, LPGAT1, MOB3A, TP53INP1, TMTC2, MSRB3, PCDHGC5, PEAK1, H4C6, FAT4, MSN, SEMA4B, SORBS1,
ESRRA, TAOK1
